Catecholamine uptake (CA uptake)
Therapeutic Target Database, literature-reported target



Drugs by highest clinical status
Investigative: Metanephrine (inhibitor)
